Gene set: negative regulation of phosphorylation
Species: Homo sapiens
Database: Harmonizome dataset GO Biological Process Annotations 2025
Description: Any process that stops, prevents or decreases the rate of addition of phosphate groups to a molecule. (Gene Ontology, GO_0042326)
Link: http://amigo.geneontology.org/amigo/term/GO:0042326
Set type: biological process
Association: gene-biological process associations from curated gene annotations
Measurement: association by literature curation

Genes (51):
ANKLE2, ATG14, C9orf72, CACTIN, CADM4, CDK5RAP3, CDKN1B, CDKN1C, CDKN2A, CDKN2B, CDKN2C, CDKN2D, CDPF1, CHORDC1, CIB1, CORO1C, DNAJC10, DYNLL1, FBLN1, FKBP8, HNRNPU, IBTK, IFT54, IGFBP3, INHA,
INHBA, INPP5K, INSM1, IRS2, KLHL31, LYN, MEN1, NIBAN1, NPRL2, PAQR3, PARK7, PPIA, PPP1R15B, PRDX3, PRKDC, PRKRIP1, PRR5L, PTPN13, SIRT1, SLIT2, SMOX, STAP1, TARDBP, TERF2IP, ZBED3,
ZC3H12A
